Organism: Rattus norvegicus
Source: Gene Ontology annotations
Aspect: biological process
Evidence codes: IEA electronic annotation; ISO sequence orthology

Genes annotated directly (6):
- Calhm1 (calcium homeostasis modulator 1): involved in, IEA; ISO
- Gnat3 (G protein subunit alpha transducin 3): acts upstream of or within, ISO
- Itpr3 (inositol 1,4,5-trisphosphate receptor, type 3): acts upstream of or within, ISO
- Plcb2 (phospholipase C, beta 2): acts upstream of or within, ISO | involved in, IEA
- Reep2 (receptor accessory protein 2): acts upstream of or within, ISO
- Rgs21 (regulator of G-protein signaling 21): involved in, IEA; ISO

Further genes annotated to more specific terms (46):
Tas2r106, Pip, Gnat1, Rtp1, Tas2r116, Rtp3, Tas2r102, Tas2r136, Tas2r143, Tas2r140, Tas2r114, Andpro, Tas2r118, Tas2r137, Tas2r125, Tas2r117, Rtp4, Tas2r124, Tas2r123, Gnat2, Lpo, Tas2r108, Tas2r113, Tas2r138, Tas2r134,
Pigr, Rtp2, Tas2r109, Tas2r105, Tas2r110, LOC147995099, Azgp1, Ca6, Tas2r129, Tas2r7l, Tas2r119, Tas2r103, Tas2r130, Tas2r139, Tas2r104, Tas2r107, Cyss, Tas2r120, Tas2r121, Tas2r13, Tas2r144

GO term: sensory perception of bitter taste
The series of events required to receive a bitter taste stimulus, convert it to a molecular signal, and recognize and characterize the signal. This is a neurological process.
Identifier: GO:0050913
Synonyms: bitter taste perception
Parent terms: is a sensory perception of taste
Child terms with annotated genes: detection of chemical stimulus involved in sensory perception of bitter taste (47)
